# histone H4K20 methyltransferase activity

Organism: Caenorhabditis elegans
Source: Gene Ontology annotations
Aspect: molecular function
Evidence codes: IBA biological aspect of ancestor; IEA electronic annotation

Catalysis of the reaction: S-adenosyl-L-methionine + histone H4 L-lysine (position 20) = S-adenosyl-L-homocysteine + histone H4 N6-methyl-L-lysine (position 20). This reaction is the addition of a methyl group to the lysine residue at position 20 of the histone H4 protein.

Genes annotated directly (3):
- set-1 (Histone-lysine N-methyltransferase set-1;SET domain-containing protein): enables, IEA; IBA
- set-29 (SET domain-containing protein): enables, IBA
- set-4 (Histone-lysine N-methyltransferase Suv4-20): enables, IEA

Identifier: GO:0042799
Synonyms: histone H4 lysine 20-specific methyltransferase activity; histone H4K20 methylation; histone lysine N-methyltransferase activity (H4-K20 specific); histone methylase activity (H4-K20 specific); histone methyltransferase activity (H4-K20 specific); histone-H4K20 methyltransferase activity
Parent terms: is a protein-lysine N-methyltransferase activity; is a histone H4 methyltransferase activity
Child terms with annotated genes: histone H4K20me methyltransferase activity (1); histone H4K20 monomethyltransferase activity (1)
